Disease: combined T cell and B cell immunodeficiency
Species: Rattus norvegicus
Database: Alliance of Genome Resources disease annotations
Description: A primary immunodeficiency disease characterized by impaired T cell-mediated immunity and impaired B cell mediated humoral immunity.
Identifier: DOID:628
Synonyms: CIDX; combined T and B cell immunodeficiency; congenital combined immunodeficiency; IMD6; immunodeficiency 6; XCID
Parent terms: is a X-linked monogenic disease; is a combined immunodeficiency
Child terms with annotated genes: DNA ligase IV deficiency (1); CD40 ligand deficiency (2); immunodeficiency with hyper IgM type 3 (1); immunodeficiency 98 (1); immunodeficiency 99 (1); immunodeficiency 120 (1); X-linked immunodeficiency with magnesium defect, Epstein-Barr virus infection, and neoplasia (1); immunodeficiency 16 (1); immunodeficiency 14 (1); immunodeficiency 37 (1); immunodeficiency 46 (1); immunodeficiency 36 (1); immunodeficiency 40 (1); immunodeficiency 23 (1); immunodeficiency 60 (1); immunodeficiency 15A (1); immunodeficiency 56 (1); immunodeficiency 58 (1); immunodeficiency 53 (1); immunodeficiency 70 (1); purine nucleoside phosphorylase deficiency (1); leukocyte adhesion deficiency (3)
Evidence codes: IEA electronic annotation; IMP mutant phenotype

Associated genes (3):
- Cd40lg (CD40 ligand): implicated via orthology, IEA based on CD40LG (Hsa)
- Cxhxorf65 (similar to human chromosome X open reading frame 65): implicated via orthology, IEA based on IL2RG (Hsa), Il2rg (Mmu)
- Il2rg (interleukin 2 receptor subunit gamma): implicated, IMP (Il2rg<em2Kyo>) PMID:20111598; IMP PMID:20111598; IMP (Il2rg<em1Kyo>) PMID:20111598 | implicated via orthology, IEA based on IL2RG (Hsa), Il2rg (Mmu)

Further genes annotated to more specific terms (24):
- Il21r (interleukin 21 receptor)
- Fermt3 (FERM domain containing kindlin 3)
- Cd40 (CD40 molecule)
- Ikbkg (inhibitor of nuclear factor kappa B kinase regulatory subunit gamma)
- Bcl10 (BCL10, immune signaling adaptor)
- Bach2 (BACH transcriptional regulator 2)
- Ivns1abp (influenza virus NS1A binding protein)
- Pnp (purine nucleoside phosphorylase)
- Dock2 (dedicator of cytokinesis 2)
- Tlr8 (toll-like receptor 8)
- Rasgrp2 (RAS guanyl releasing protein 2)
- Carmil2 (capping protein regulator and myosin 1 linker 2)
- Tfrc (transferrin receptor)
- Pik3cd (phosphatidylinositol-4,5-bisphosphate 3-kinase, catalytic subunit delta)
- Itgb2 (integrin subunit beta 2)
- Ctnnbl1 (catenin, beta like 1)
- Pold1 (DNA polymerase delta 1, catalytic subunit)
- Lig4 (DNA ligase 4)
- Pik3r1 (phosphoinositide-3-kinase regulatory subunit 1)
- Relb (RELB proto-oncogene, NF-kB subunit)
- Pgm3 (phosphoglucomutase 3)
- Tnfrsf4 (TNF receptor superfamily member 4)
- Magt1 (magnesium transporter 1)
- Ikbkb (inhibitor of nuclear factor kappa B kinase subunit beta)
